Organism: Rattus norvegicus
Source: Gene Ontology annotations
Aspect: cellular component
Evidence codes: HDA high-throughput direct assay; IBA biological aspect of ancestor; IDA direct assay; IEA electronic annotation; ISO sequence orthology; ISS sequence or structural similarity

Genes annotated directly (113):
- Adora1 (adenosine A1 receptor): located in, IDA PMID:16952160
- Grin2a (glutamate ionotropic receptor NMDA type subunit 2A): located in, IDA PMID:19666514
- Scamp1 (secretory carrier membrane protein 1): located in, HDA (part of brain) PMID:24876496
- Rab5al1 (Rab5a, member RAS oncogene family-like 1): located in, HDA (part of brain) PMID:24876496; ISS (part of hippocampal neuron); ISO
- Grm4 (glutamate metabotropic receptor 4): located in, IDA PMID:11906782
- Prnp (prion protein): located in, ISO | part of, IEA
- Lrrk2 (leucine-rich repeat kinase 2): located in, IEA
- Prkn (parkin RBR E3 ubiquitin protein ligase): located in, IDA (part of neuron projection) PMID:12925569
- Grm7 (glutamate metabotropic receptor 7): located in, IDA PMID:12823458
- Syn2 (synapsin II): located in, HDA (part of brain) PMID:24876496
- Snap29 (synaptosome associated protein 29): located in, HDA (part of brain) PMID:24876496
- Synj1 (synaptojanin 1): located in, ISS
- Unc13a (unc-13 homolog A): is active in, IBA | located in, HDA (part of brain) PMID:24876496
- Cad (carbamoyl-phosphate synthetase 2, aspartate transcarbamylase, and dihydroorotase): located in, IDA PMID:1673139
- Mylk2 (myosin light chain kinase 2): located in, IDA PMID:16515842
- Grik5 (glutamate ionotropic receptor kainate type subunit 5): located in, IDA PMID:15844209; IDA PMID:16360275; IEA
- P2rx7 (purinergic receptor P2X 7): located in, IDA PMID:16018975
- Cck (cholecystokinin): located in, IDA PMID:12763251
- Gria4 (glutamate ionotropic receptor AMPA type subunit 4): located in, IDA PMID:15844209
- Gabrb3 (gamma-aminobutyric acid type A receptor subunit beta 3): located in, IDA PMID:12812758; IDA PMID:18675320
- Ppp2ca (protein phosphatase 2 catalytic subunit alpha): located in, IDA PMID:15728831
- Opn1sw (opsin 1, short wave sensitive): located in, IDA PMID:20209167
- Cnga1 (cyclic nucleotide gated channel subunit alpha 1): located in, IDA PMID:21809342
- Kcnc2 (potassium voltage-gated channel subfamily C member 2): located in, IDA PMID:15488478
- Prss12 (serine protease 12): is active in, IBA | located in, ISO
- Bdnf (brain-derived neurotrophic factor): located in, IDA PMID:16626872
- Ap2m1 (adaptor related protein complex 2 subunit mu 1): located in, HDA (part of brain) PMID:24876496
- Dbh (dopamine beta-hydroxylase): located in, IDA PMID:19651110
- Hcn4 (hyperpolarization activated cyclic nucleotide-gated potassium channel 4): located in, IDA PMID:12786975
- Dpysl2 (dihydropyrimidinase-like 2): located in, IDA PMID:19755421
- Erc2 (ELKS/RAB6-interacting/CAST family member 2): located in, IDA PMID:12163476
- Slc4a8 (solute carrier family 4 member 8): located in, IDA (part of hippocampal formation; part of hippocampal mossy fiber) PMID:22102085
- Syp (synaptophysin): located in, IDA PMID:12181340; HDA (part of brain) PMID:24876496; ISO
- Snap91 (synaptosome associated protein 91): located in, HDA (part of brain) PMID:24876496
- Syt11 (synaptotagmin 11): located in, IDA (part of neuron projection) PMID:12925569
- Rab5a (RAB5A, member RAS oncogene family): located in, HDA (part of brain) PMID:24876496; ISS (part of hippocampal neuron); ISO
- Syt7 (synaptotagmin 7): located in, HDA (part of brain) PMID:24876496
- App (amyloid beta precursor protein): located in, HDA (part of brain) PMID:24876496
- Aak1 (AP2 associated kinase 1): located in, IDA PMID:11877461
- Grin2b (glutamate ionotropic receptor NMDA type subunit 2B): located in, IDA PMID:19666514
- Fmr1 (fragile X messenger ribonucleoprotein 1): located in, IDA PMID:15028757
- Septin5 (septin 5): located in, HDA (part of brain) PMID:24876496; ISO
- Vamp2 (vesicle-associated membrane protein 2): located in, HDA (part of brain) PMID:24876496
- Stx6 (syntaxin 6): located in, HDA (part of brain) PMID:24876496
- Sv2b (synaptic vesicle glycoprotein 2b): located in, HDA (part of brain) PMID:24876496
- P2rx2 (purinergic receptor P2X 2): located in, IDA PMID:10974431
- Rab7a (RAB7A, member RAS oncogene family): located in, HDA (part of brain) PMID:24876496
- Sv2a (synaptic vesicle glycoprotein 2a): located in, HDA (part of brain) PMID:24876496
- Dnajc5 (DnaJ heat shock protein family (Hsp40) member C5): located in, HDA (part of brain) PMID:24876496
- Cckar (cholecystokinin A receptor): located in, IDA PMID:3408996
- Grik1 (glutamate ionotropic receptor kainate type subunit 1): located in, IDA PMID:15844209; IDA PMID:16360275; IEA
- Ghrh (growth hormone releasing hormone): is active in, IBA | located in, ISO
- Cyfip1 (cytoplasmic FMR1 interacting protein 1): located in, IDA PMID:26843638
- Cplx2 (complexin 2): is active in, IBA | located in, HDA (part of brain) PMID:24876496
- Grik3 (glutamate ionotropic receptor kainate type subunit 3): located in, IDA PMID:15844209; IEA
- Rab3a (RAB3A, member RAS oncogene family): located in, IDA (part of hippocampal neuron) PMID:16141272; ISO
- Nmu (neuromedin U): is active in, IBA | located in, IDA PMID:15297576
- Epn1 (Epsin 1): located in, HDA (part of brain) PMID:24876496
- Stx7 (syntaxin 7): located in, HDA (part of brain) PMID:24876496
- Snap23 (synaptosome associated protein 23): located in, HDA (part of brain) PMID:24876496
- Pclo (piccolo (presynaptic cytomatrix protein)): located in, IDA PMID:11182086
- Slc18a2 (solute carrier family 18 member A2): is active in, IBA | located in, IDA PMID:20534840
- Atp6v0a1 (ATPase H+ transporting V0 subunit a1): located in, HDA (part of brain) PMID:24876496
- Cplx1 (complexin 1): is active in, IBA | located in, HDA (part of brain) PMID:24876496
- Ptprn2 (protein tyrosine phosphatase, receptor type N2): located in, IDA PMID:9714834
- Polg (DNA polymerase gamma, catalytic subunit): located in, IDA PMID:15979612
- Cltc (clathrin heavy chain): located in, HDA (part of brain) PMID:24876496
- Grik2 (glutamate ionotropic receptor kainate type subunit 2): located in, IDA PMID:15844209; IEA
- Drd4 (dopamine receptor D4): located in, IDA PMID:10819901; IDA PMID:11902112
- Amph (amphiphysin): located in, HDA (part of brain) PMID:24876496
- Calb1 (calbindin 1): is active in, IBA | located in, HDA (part of brain) PMID:24876496; ISO
- Syt2 (synaptotagmin 2): located in, HDA (part of brain) PMID:24876496
- Syngr1 (synaptogyrin 1): located in, HDA (part of brain) PMID:24876496
- Adcyap1 (adenylate cyclase activating polypeptide 1): located in, IDA PMID:9792613
- Pvalb (parvalbumin): located in, HDA (part of brain) PMID:24876496
- Napb (NSF attachment protein beta): is active in, IBA | located in, IDA PMID:11718992
- Pnmt (phenylethanolamine-N-methyltransferase): located in, IDA PMID:19651110
- Oxt (oxytocin/neurophysin I prepropeptide): located in, IDA PMID:18987209
- Gria2 (glutamate ionotropic receptor AMPA type subunit 2): located in, IDA PMID:15844209
- Gria3 (glutamate ionotropic receptor AMPA type subunit 3): located in, IDA PMID:15844209
- Slc18a3 (solute carrier family 18 member A3): is active in, IBA | located in, ISO
- Sncb (synuclein, beta): located in, IDA PMID:10777786; HDA (part of brain) PMID:24876496
- Grip1 (glutamate receptor interacting protein 1): located in, IDA PMID:15226318; IDA PMID:26109571
- Ophn1 (oligophrenin 1): is active in, IBA | located in, IEA; ISO
- P2rx4 (purinergic receptor P2X 4): located in, IDA PMID:15476696
- Cyp19a1 (cytochrome P450, family 19, subfamily a, polypeptide 1): located in, IDA PMID:20926671
- Vti1a (vesicle transport through interaction with t-SNAREs 1A): located in, HDA (part of brain) PMID:24876496
- Grik4 (glutamate ionotropic receptor kainate type subunit 4): located in, IDA PMID:15844209; IDA PMID:16360275; IEA
- Ntsr1 (neurotensin receptor 1): located in, IDA PMID:10818259
- Ush2a (usherin): located in, IDA PMID:16434480
- Sgip1 (SH3GL interacting endocytic adaptor 1): located in, HDA (part of brain) PMID:24876496
- Npy (neuropeptide Y): located in, IDA PMID:21344400
- Syn1 (synapsin I): located in, HDA (part of brain) PMID:24876496
- Calb2 (calbindin 2): is active in, IBA | located in, HDA (part of brain) PMID:24876496
- Itsn1 (intersectin 1): located in, HDA (part of brain) PMID:24876496
- Snap25 (synaptosome associated protein 25): located in, HDA (part of brain) PMID:24876496
- Pacsin1 (protein kinase C and casein kinase substrate in neurons 1): located in, HDA (part of brain) PMID:24876496
- Blvrb (biliverdin reductase B): located in, IDA PMID:11056461; ISO
- Syt1 (synaptotagmin 1): located in, HDA (part of brain) PMID:24876496
- Ilk (integrin-linked kinase): located in, IDA PMID:17490631
- Esr1 (estrogen receptor 1): located in, IDA PMID:17314305
- Th (tyrosine hydroxylase): located in, IDA PMID:14681933
- Hspa8 (heat shock protein family A (Hsp70) member 8): located in, HDA (part of brain) PMID:24876496; IDA PMID:9878698
- Vamp1 (vesicle-associated membrane protein 1): located in, HDA (part of brain) PMID:24876496
- Ap3d1 (adaptor related protein complex 3 subunit delta 1): is active in, IBA | located in, IEA; ISO
- Napa (NSF attachment protein alpha): is active in, IBA | located in, HDA (part of brain) PMID:24876496
- Cngb1 (cyclic nucleotide gated channel subunit beta 1): located in, IDA PMID:21809342
- Stxbp1 (syntaxin binding protein 1): located in, HDA (part of brain) PMID:24876496
- Snca (synuclein alpha): located in, IDA PMID:10777786; IDA PMID:15804428; HDA (part of brain) PMID:24876496
- P2rx3 (purinergic receptor P2X 3): located in, IDA PMID:16018975; IDA PMID:9721930
- Prph (peripherin): located in, IDA PMID:10416873; ISO
- Rpl26 (ribosomal protein L26): located in, IDA PMID:19760869
- Grin1 (glutamate ionotropic receptor NMDA type subunit 1): located in, IDA PMID:19666514

Genes annotated directly: is active in, IBA (6):
Cplx3, Slc18a1, Cplx4, Unc13c, Unc13b, Scgn

Genes annotated directly: located in, ISO (7):
Ache Ap1s1 Calca Kcnma1 L1cam Ntrk2 Pfn2

Further genes annotated to more specific terms (5):
Slc1a7, Stx3, Tnn, Rapgef3, Mical1

GO term: terminal bouton
Terminal inflated portion of the axon, containing the specialized apparatus necessary to release neurotransmitters. The axon terminus is considered to be the whole region of thickening and the terminal bouton is a specialized region of it.
Identifier: GO:0043195
Synonyms: bouton; presynaptic bouton; synaptic bouton; terminal button
Parent terms: is a presynapse; part of axon terminus
Child terms with annotated genes: hippocampal mossy fiber expansion (2); rod bipolar cell terminal bouton (1); photoreceptor cell terminal bouton (3)
